Organism: Homo sapiens
Source: ChEA3 tissue library, endocrine glands
Content: genes co-expressed with the factor in samples of this tissue

Co-expressed genes (300):
GPR22, RP11-700F16.2, CTC-756D1.1, RP11-363H12.1, CLIC4P1, RP11-47F1.1, TSPO2, RP11-428F18.2, MEIKIN, CT45A6, TRIM10, RP11-76H14.2, EPB42, TRBV5-1, CD46P1, MTCYBP22, SEMG2, COPS8P2, CCRL2, BTNL2, RP11-42O15.2, ARG1, CIBAR1P1, GS1-542M4.3, CA8,
SLC25A38P1, NOL4, RAD17P1, TMCC2, SMIM45, GPHA2, PDCL2, CR1L, SPTA1, VN1R48P, AC136612.1, RHAG, HIGD1AP16, CRIP3, FTLP15, RPL12P30, HNRNPA1P41, DMRTB1, GYPB, CT47A12, ABCC13, SERPINI1, H3C4, AC004019.10, SLC17A4,
PHOSPHO1, RP11-147K6.1, RP11-350E12.5, SLC22A4, BPGM, RP11-64D22.1, SMIM5, AC005086.1, CTD-2313D3.1, ELOBP1, EFCAB8, ESX1, IPO8P1, EEF1A1P27, SDCBPP3, PTGES3P3, FRG1FP, RPLP0P7, RNF19A, ABCG2, RP11-791G16.2, HBM, GYPA, RP11-347H15.5, RPL7P24,
GSKIP, LINC03040, CCDC174, AC019129.1, IBA57, TCP11L2, H1-12P, HMBS, PAX4, PIM1, TMCO5B, ZCWPW1, NKPD1, CCNYL2, AL031664.1, DYDC2, ELAVL3, ERMAP, ASAH2, NDUFB4P11, UBBP5, NFE2, SLC8A2, RP11-1018J11.1, HOXB5,
GRAP2, KLHL34, NLRP7, ANKRD9, RP1-102E24.1, RSPH9, AIRE, ZNF560, RP1-99E18.2, RP11-270C12.3, USP15, ERICH3, DPM2, GIP, IQCF1, DPCD, OR8B5P, RP11-134E15.2, ACTG1P21, ZNF23, SDE2, RAB3IL1, AC074121.4, XPO7, ICAM4,
ERICH1, ACHE, FTH1P20, LYL1, MOSPD1, SIRT7, AL513412.1, BMP2K, FAM182B, GAB1, CISD2, AHSP, NPM1P39, RP11-82H13.2, GPR146, TCEAL6, RPL30P4, MAP2K3, HOXB13, VWCE, MED23, ST6GALNAC1, GID8, RP11-218E15.1, NPM1P25,
ZNF732, TMEM200B, TRAPPC6B, RP11-402J6.3, CYP1A2, FECH, NKD2, OSBP2, AC007040.11, SOX6, SULT1C5P, HECTD3, RP11-55K22.2, RP11-364B6.2, ELOA2, MED21, CAGE1, TMIE, SACK1E, RP11-548H18.2, DYNC1LI1, ACTBP1, ARL4AP1, KRIT1, CEP250,
MIGA1, SORBS1, NPRL3, VCF2, NPFF, INTS6L, ZMYM6, ZNF569, CNGB1, WDR46, RPL13AP25, ZNF517, TNRC18P3, MAU2, DCUN1D1, ASB7, RP3-507I15.1, GYPE, MLLT3, FBXO30, SMIM1, CTD-3092A11.1, EDA2R, TRIM23, RP11-254A17.1,
USP6, ACSL6, SERPINB5, RP3-468K18.7, TTBK1, H2AZP3, TUBBP6, PPP2R2C, HBQ1, RP11-571F15.2, SHD, DCK, RTCB, PRORY, TMEM131L, NFIX, FAM162B, MPP1, BCL2L1, CYP4X1, GATA1, CCDC13, TBCEL, RPS3AP25, TERF2IP,
RP13-492C18.2, GABARAPL2, CNNM1, YPEL3, TBCC, PPIAP31, F2RL2, RP11-468E2.4, OR4A14P, HERC2P9, FBXO9, AC074141.3, MOB1B, ZNRD2, ATG2B, SEPSECS, SLC4A1, CHURC1, ARL4A, MORN4, RP3-454G6.2, H2BC19P, CASP10, ZNF80, CCDC66,
CLDN15, DCAF12, ATOSB, BCCIP, ANKRD55, SOD1P3, PPP3CB, NCOA4, CTC-340A15.1, RNF182, TPRXL, SLC6A9, IGSF9, MARCHF2, BRD9, SH3GL3, PRR5-ARHGAP8, ZNF487, ANKRD7, H2AZP1, ZNF534, KSR2, COL19A1, CDC42EP4, RBP7,
PPIAL4G, USP48, NMUR1, CDX1, ACSBG1, RBM22, RPL31P11, CYP4F62P, PDCD2, GRIN2B, NPIPB11, CDH8, CCDC71L, RNF8, AC092155.1, IRF2BP1, OTC, CLMB, CHURC1-FNTB, LENG1, CASP14, NUDT11, TUSC2, RANBP10, PIM2

Transcription factor: ZNF746 (zinc finger protein 746)
